Klk8
Mus musculus, miEAA, miRTarBase mature

microRNAs (3):
mmu-miR-329-3p, mmu-miR-362-3p, mmu-miR-325-3p
